MP_ABNORMAL_EMBRYONIC_TISSUE_PHYSIOLOGY
Mus musculus, MSigDB 2026.2.Mm, Mammalian Phenotype Ontology

any functional anomaly in any of the tissues of the embryo proper

Exact source: MP:0008932

Members (289):
Aatf, Adamts20, Adar, Ahctf1, Aifm1, Aldh1a2, Amer1, Amn, Apex1, Arb2a, Atp1b1, Atp2c1, Aurkb, Bcl2, Becn1, Bicc1, Bmp4, Bmpr1a, Borcs6, Bptf, Brd2, Bub1b, Capns1, Ccdc93, Cdc20,
Cdc45, Cdc73, Cdh1, Cdh4, Cdk11b, Cdk7, Cdk8, Cdx2, Cenpe, Cep135, Cfap45, Cfl1, Chd1, Chd7, Chd8, Chek1, Chordc1, Chrd, Cimap3, Clpp, Clxn, Cnbp, Cops2, Cops5, Cops8,
Cpap, Creld1, Ctcf, Ctnnbip1, Cul4b, Dab2, Dad1, Daxx, Dcaf13, Ddi2, Ddx11, Ddx18, Dhx9, Dido1, Dmbt1, Dnaaf11, Dnaaf2, Dnah11, Dnmt1, Dot1l, Ebna1bp2, Eef2, Efnb1, Efnb2, Eloa,
Emx2, Eomes, Erbb2, Erbb3, Ercc6l, Espl1, Etv2, Exosc1, Eya1, Ezh2, Fbxl5, Fgf4, Fgf8, Fgfr1, Fktn, Fn1, Fntb, Folr1, Foxa2, Foxi3, Foxj1, Fras1, Frs2, Fxn, G6pdx,
Gadd45gip1, Gata3, Gata6, Gbx2, Gclc, Gdf3, Gdi2, Gins1, Gins4, Gng5, Got2, Grb2, Grem1, Hacd2, Hand2, Hif1a, Hnf4a, Hoxa1, Hsd17b12, Hspa5, Htt, Hus1, Ift46, Igsf3, Ilk,
Immt, Invs, Jun, Kat2a, Kat7, Kat8, Kdm2a, Kdm2b, Kdr, Kif11, Kif3a, Kit, Klf5, Lama1, Lemd2, Lemd3, Lhx1, Lin9, Mad2l1, Mapk14, Max, Mcm10, Mcm4, Mcrs1, Mdm4,
Med12, Med28, Meis2, Mga, Mis18a, Mks1, Mpi, Msgn1, Msl1, Mtor, Nabp2, Nanog, Nbn, Ncapg2, Nedd4, Nle1, Noa1, Noc4l, Notch2, Noto, Npat, Npm1, Nrg1, Nusap1, Odad4,
Odc1, Osr1, Otx2, Ovol2, Palb2, Pax3, Paxip1, Pdpk1, Pelo, Phox2b, Pibf1, Pierce1, Pierce2, Pkn2, Polb, Pold1, Pold3, Pole4, Polr1d, Pop5, Prickle1, Prmt5, Prpf19, Prtg, Psmd4,
Ptpmt1, Rab7, Rad51, Raf1, Rbbp4, Rbm19, Rbm24, Rbx1, Recql4, Rest, Ret, Rev3l, Rheb, Ripply3, Rnaseh1, Rnf7, Rptor, Ruvbl1, Sall1, Sall4, Sbds, Sema3c, Serpinb5, Setd5, Setdb1,
Sh3pxd2b, Slc8a1, Slk, Smad2, Smad4, Smarca5, Smarcb1, Smg1, Smg6, Sox10, Specc1l, Spint1, Sprtn, Srrt, Stat3, Stip1, Suz12, Taf10, Tardbp, Tbx1, Tcof1, Terc, Terf1, Tex10, Tgs1,
Thap11, Thoc1, Thoc3, Thoc6, Tjp1, Tjp2, Tmem70, Top3a, Topbp1, Tpt1, Traip, Tsc1, Tsg101, Ttn, Txn1, Txn2, Uba3, Ube2i, Ubr2, Ubr5, Ugcg, Usp17lc, Usp36, Vcl, Vegfa,
Vps41, Wdr4, Wee1, Wt1, Xab2, Xrcc2, Zc3h4, Zeb2, Zfp24, Zfp830, Zfp949, Zic2, Zic3, Zpr1
